Organism: Homo sapiens
Source: Harmonizome dataset GeneRIF Biological Term Annotations
Set type: biological term
Association: gene-biological term associations from literature-supported statements describing functions of genes
Measurement: association by literature curation

Genes (29):
- ARX (aristaless related homeobox)
- ATXN2 (ataxin 2)
- BCHE (butyrylcholinesterase)
- BDNF (brain derived neurotrophic factor)
- CACNG2 (calcium voltage-gated channel auxiliary subunit gamma 2)
- CACNG3 (calcium voltage-gated channel auxiliary subunit gamma 3)
- CACNG4 (calcium voltage-gated channel auxiliary subunit gamma 4)
- DRD2 (dopamine receptor D2)
- EARS2 (glutamyl-tRNA synthetase 2, mitochondrial)
- FOXP2 (forkhead box P2)
- GALM (galactose mutarotase)
- GTPBP3 (GTP binding protein 3, mitochondrial)
- GUSB (glucuronidase beta)
- HINT1 (histidine triad nucleotide binding protein 1)
- HPSE (heparanase)
- HRH4 (histamine receptor H4)
- HTR1A (5-hydroxytryptamine receptor 1A)
- HTR2A (5-hydroxytryptamine receptor 2A)
- HTR2C (5-hydroxytryptamine receptor 2C)
- HTR4 (5-hydroxytryptamine receptor 4)
- NTF3 (neurotrophin 3)
- PITX2 (paired like homeodomain 2)
- POLG (DNA polymerase gamma, catalytic subunit)
- RGS4 (regulator of G protein signaling 4)
- SEZ6L2 (seizure related 6 homolog like 2)
- SLC6A2 (solute carrier family 6 member 2)
- SLC6A4 (solute carrier family 6 member 4)
- SOD1 (superoxide dismutase 1)
- UCP2 (uncoupling protein 2)

Gene set: thalamus
The largest subdivision of the diencephalon that consists chiefly of an ovoid mass of nuclei in each lateral wall of the third ventricle and functions in the integration of sensory information. (BRENDA Tissue and Enzyme Source Ontology, BTO_0001365)
